# multivesicular body assembly

Organism: Canis lupus familiaris
Source: Gene Ontology annotations
Aspect: biological process
Evidence codes: IEA electronic annotation

The aggregation, arrangement and bonding together of a set of components to form a multivesicular body, a type of late endosome in which regions of the limiting endosomal membrane invaginate to form internal vesicles; membrane proteins that enter the internal vesicles are sequestered from the cytoplasm.

Genes annotated directly: involved in, IEA (6):
VPS37B, STAM, STAM2, VPS4A, VPS37C, RAB11A

Identifier: GO:0036258
Synonyms: multivesicular body biogenesis; MVB biogenesis; MVB formation
Parent terms: is a multivesicular body organization; is a organelle assembly
